Cell type: Myofibroblasts, Liver
Species: Mus musculus
Database: singleCellBase
Subtypes: Activated myofibroblasts  I; Activated myofibroblasts II; Activated myofibroblasts III; Activated myofibroblasts IV; Activated myofibroblasts I
Papers: Single Cell RNA Sequencing Identifies Subsets of Hepatic Stellate Cells and Myofibroblasts in Liver Fibrosis
Tissue: Liver

Markers, PMID 31137713 (6):
- Acta2 (actin alpha 2, smooth muscle, aorta)
- Col1a1 (collagen, type I, alpha 1)
- Col3a1 (collagen, type III, alpha 1)
- Col6a3 (collagen, type VI, alpha 3)
- S100a6 (S100 calcium binding protein A6 (calcyclin))
- Tglna

Markers, PMID 31137713 (5):
- Saa3 (serum amyloid A 3)
- Cd74 (CD74 antigen (invariant polypeptide of major histocompatibility complex, class II antigen-associated))
- Slpi (secretory leukocyte peptidase inhibitor)
- S100a6 (S100 calcium binding protein A6 (calcyclin))
- C3 (complement component 3)

Markers, PMID 31137713 (4):
Ap1, Fosb, Jund, S100a6

Markers, PMID 31137713 (4):
- Mgp (matrix Gla protein)
- Fbln1 (fibulin 1)
- S100a6 (S100 calcium binding protein A6 (calcyclin))
- Gas6 (growth arrest specific 6)

Markers, PMID 31137713 (6):
- S100a6 (S100 calcium binding protein A6 (calcyclin))
- Col1a1 (collagen, type I, alpha 1)
- Tglna
- Acta2 (actin alpha 2, smooth muscle, aorta)
- Col6a3 (collagen, type VI, alpha 3)
- Col3a1 (collagen, type III, alpha 1)

Markers, PMID 31137713 (5):
C3 Cd74 S100a6 Saa3 Slpi

Markers, PMID 31137713 (4):
Jund Fosb Ap1 S100a6

Markers, PMID 31137713 (4):
- Fbln1 (fibulin 1)
- Gas6 (growth arrest specific 6)
- Mgp (matrix Gla protein)
- S100a6 (S100 calcium binding protein A6 (calcyclin))
